Phenotype: vegetative growth: increased rate
Species: Saccharomyces cerevisiae S288C
Database: Saccharomyces Genome Database phenotype annotations
Description: Growth under standard culture conditions (liquid or solid media).
Child terms with annotated genes: vegetative growth: increased rate (D-xylulose | xylose) (1); vegetative growth: increased rate (galactose) (3); vegetative growth: increased rate (1,4-dithiothreitol) (80); vegetative growth: increased rate (sodium chloride) (13); vegetative growth: increased rate (acetic acid) (2)

Genes whose perturbation gives this phenotype (90):
- ADF1 (Adf1p): null, classical genetics PMID:20195295
- BAT1 (branched-chain-amino-acid transaminase BAT1): null, classical genetics PMID:8692959
- BUD7 (exomer complex subunit): null, classical genetics, minimal media buffered at pH 7.5 PMID:16498409
- CHS5 (Chs5p): null, classical genetics, minimal media buffered at pH 7.5 PMID:16498409
- CYB5 (Cyb5p): null, systematic mutation set PMID:21341307
- FLO11 (Flo11p): null, systematic mutation set PMID:21341307
- FSH1 (putative serine hydrolase): null, classical genetics PMID:31363875
- GDE1 (glycerophosphocholine phosphodiesterase): overexpression, large-scale survey PMID:21341307
- GOR1 (glyoxylate reductase): null, classical genetics PMID:17173333
- MIG1 (transcription factor MIG1): null, systematic mutation set PMID:21341307
- MKT1 (Mkt1p): unspecified, classical genetics, nonrespiring (petite) colonies grow faster on glucose-containing medium relative to petite colonies  PMID:19581448
- MMT1 (Mmt1p): overexpression, classical genetics PMID:9353309
- MNN11 (alpha-1,6-mannosyltransferase): null, systematic mutation set PMID:21341307
- NRK1 (ribosylnicotinamide kinase): overexpression, large-scale survey PMID:21341307
- PHO86 (Pho86p): null, systematic mutation set PMID:21341307
- RPL14B (60S ribosomal protein eL14 RPL14B): gain of function, competitive growth, fitness is more than 110% that of wild type; mutant allele is a precise deletion of the intron PMID:22000012
- RPL17B (60S ribosomal protein uL22 RPL17B): gain of function, competitive growth, fitness is more than 110% that of wild type; mutant allele is a precise deletion of the intron PMID:22000012
- RPL19A (60S ribosomal protein eL19 RPL19A): gain of function, competitive growth, fitness is more than 110% that of wild type; mutant allele is a precise deletion of the intron PMID:22000012
- RPL20A (60S ribosomal protein eL20 RPL20A): gain of function, competitive growth, fitness is more than 110% that of wild type; mutant allele is a precise deletion of the intron PMID:22000012
- RPL20B (60S ribosomal protein eL20 RPL20B): gain of function, competitive growth, fitness is more than 110% that of wild type; mutant allele is a precise deletion of the intron PMID:22000012
- RPL21A (60S ribosomal protein eL21 RPL21A): gain of function, competitive growth, fitness is more than 110% that of wild type; mutant allele is a precise deletion of the intron PMID:22000012
- RPL22B (60S ribosomal protein eL22 RPL22B): gain of function, competitive growth, fitness is more than 110% that of wild type; mutant allele is a precise deletion of the intron PMID:22000012
- RPL24B (60S ribosomal protein eL24 RPL24B): gain of function, competitive growth, fitness is more than 110% that of wild type; mutant allele is a precise deletion of the intron PMID:22000012
- RPL26A (60S ribosomal protein uL24 RPL26A): gain of function, competitive growth, fitness is more than 110% that of wild type; mutant allele is a precise deletion of the intron PMID:22000012
- RPL27B (60S ribosomal protein eL27 RPL27B): gain of function, competitive growth, fitness is more than 110% that of wild type; mutant allele is a precise deletion of the intron PMID:22000012
- RPL31A (60S ribosomal protein eL31 RPL31A): gain of function, competitive growth, fitness is more than 110% that of wild type; mutant allele is a precise deletion of the intron PMID:22000012
- RPL31B (60S ribosomal protein eL31 RPL31B): gain of function, competitive growth, fitness is more than 110% that of wild type; mutant allele is a precise deletion of the intron PMID:22000012
- RPL32 (60S ribosomal protein eL32 RPL32): gain of function, competitive growth, fitness is more than 110% that of wild type; mutant allele is a precise deletion of the intron PMID:22000012
- RPL33B (60S ribosomal protein eL33 RPL33B): gain of function, competitive growth, fitness is more than 110% that of wild type; mutant allele is a precise deletion of the intron PMID:22000012
- RPL34A (60S ribosomal protein eL34 RPL34A): gain of function, competitive growth, fitness is more than 110% that of wild type; mutant allele is a precise deletion of the intron PMID:22000012
- RPL34B (60S ribosomal protein eL34 RPL34B): gain of function, competitive growth, fitness is more than 110% that of wild type; mutant allele is a precise deletion of the intron PMID:22000012
- RPL37A (60S ribosomal protein eL37 RPL37A): gain of function, competitive growth, fitness is more than 110% that of wild type; mutant allele is a precise deletion of the intron PMID:22000012
- RPL37B (60S ribosomal protein eL37 RPL37B): gain of function, competitive growth, fitness is more than 110% that of wild type; mutant allele is a precise deletion of the intron PMID:22000012
- RPL40A (ubiquitin-60S ribosomal protein eL40 RPL40A fusion protein): gain of function, competitive growth, fitness is more than 110% that of wild type; mutant allele is a precise deletion of the intron PMID:22000012
- RPL40B (ubiquitin-60S ribosomal protein eL40 RPL40B fusion protein): gain of function, competitive growth, fitness is more than 110% that of wild type; mutant allele is a precise deletion of the intron PMID:22000012
- RPL42A (60S ribosomal protein eL42 RPL42A): gain of function, competitive growth, fitness is more than 110% that of wild type; mutant allele is a precise deletion of the intron PMID:22000012
- RPL43A (60S ribosomal protein eL43 RPL43A): gain of function, competitive growth, fitness is more than 110% that of wild type; mutant allele is a precise deletion of the intron PMID:22000012
- RPS0B (40S ribosomal protein uS2 RPS0B): gain of function, competitive growth, fitness is more than 110% that of wild type; mutant allele is a precise deletion of the intron PMID:22000012
- RPS14A (40S ribosomal protein uS11 RPS14A): gain of function, competitive growth, fitness is more than 110% that of wild type; mutant allele is a precise deletion of the intron PMID:22000012
- RPS16B (40S ribosomal protein uS9 RPS16B): gain of function, competitive growth, fitness is more than 110% that of wild type; mutant allele is a precise deletion of the intron PMID:22000012
- RPS17B (40S ribosomal protein eS17 RPS17B): gain of function, competitive growth, fitness is more than 110% that of wild type; mutant allele is a precise deletion of the intron PMID:22000012
- RPS18B (40S ribosomal protein uS13 RPS18B): gain of function, competitive growth, fitness is more than 110% that of wild type; mutant allele is a precise deletion of the intron PMID:22000012
- RPS19A (40S ribosomal protein eS19 RPS19A): gain of function, competitive growth, fitness is more than 110% that of wild type; mutant allele is a precise deletion of the intron PMID:22000012
- RPS19B (40S ribosomal protein eS19 RPS19B): gain of function, competitive growth, fitness is more than 110% that of wild type; mutant allele is a precise deletion of the intron PMID:22000012
- RPS21A (40S ribosomal protein eS21 RPS21A): gain of function, competitive growth, fitness is more than 110% that of wild type; mutant allele is a precise deletion of the intron PMID:22000012
- RPS22B (40S ribosomal protein uS8 RPS22B): gain of function, competitive growth, fitness is more than 110% that of wild type; mutant allele is a precise deletion of the 2nd intron PMID:22000012
- RPS24A (40S ribosomal protein eS24 RPS24A): gain of function, competitive growth, fitness is more than 110% that of wild type; mutant allele is a precise deletion of the intron PMID:22000012
- RPS24B (40S ribosomal protein eS24 RPS24B): gain of function, competitive growth, fitness is more than 110% that of wild type; mutant allele is a precise deletion of the intron PMID:22000012
- RPS25A (40S ribosomal protein eS25 RPS25A): gain of function, competitive growth, fitness is more than 110% that of wild type; mutant allele is a precise deletion of the intron PMID:22000012
- RPS25B (40S ribosomal protein eS25 RPS25B): gain of function, competitive growth, fitness is more than 110% that of wild type; mutant allele is a precise deletion of the intron PMID:22000012
- RPS26A (40S ribosomal protein eS26 RPS26A): gain of function, competitive growth, fitness is more than 110% that of wild type; mutant allele is a precise deletion of the intron PMID:22000012
- RPS27A (40S ribosomal protein eS27 RPS27A): gain of function, competitive growth, fitness is more than 110% that of wild type; mutant allele is a precise deletion of the intron PMID:22000012
- RPS4B (40S ribosomal protein eS4 RPS4B): gain of function, competitive growth, fitness is more than 110% that of wild type; mutant allele is a precise deletion of the intron PMID:22000012
- RPS6B (40S ribosomal protein eS6 RPS6B): gain of function, competitive growth, fitness is more than 110% that of wild type; mutant allele is a precise deletion of the intron PMID:22000012
- RPS8A (40S ribosomal protein eS8 RPS8A): gain of function, competitive growth, fitness is more than 110% that of wild type; mutant allele is a precise deletion of the intron PMID:22000012
- RPT3 (proteasome regulatory particle base subunit RPT3): reduction of function, classical genetics PMID:22493437
- SIN4 (Sin4p): null, systematic mutation set PMID:21341307
- SPT4 (transcription elongation factor SPT4): null, systematic mutation set PMID:21341307
- SSN8 (cyclin-dependent protein serine/threonine kinase regulator SSN8): null, systematic mutation set PMID:21341307
- SUF23 (tRNA-Gly): null, systematic mutation set, SCD (0.67% Bacto-yeast nitrogen base w/o amino acids 2% gluc PMID:24453985
- SUF6 (tRNA-Gly): null, systematic mutation set, SCD (0.67% Bacto-yeast nitrogen base w/o amino acids 2% gluc PMID:24453985
- SUP17 (tRNA-Ser): null, systematic mutation set, SCD (0.67% Bacto-yeast nitrogen base w/o amino acids 2% gluc PMID:24453985
- SUP19 (tRNA-Ser): null, systematic mutation set, SCD (0.67% Bacto-yeast nitrogen base w/o amino acids 2% gluc PMID:24453985
- SUP7 (tRNA-Tyr): null, systematic mutation set, SCD (0.67% Bacto-yeast nitrogen base w/o amino acids 2% gluc PMID:24453985
- TIP1 (putative lipase): overexpression, classical genetics PMID:22835029
- TIR2 (putative GPI-anchored mannoprotein): overexpression, classical genetics PMID:22835029
- TSL1 (trehalose 6-phosphate synthase/phosphatase complex subunit): overexpression, classical genetics, elevated temperature (38°C) PMID:23377879
- UBI4 (ubiquitin): overexpression, classical genetics, Ub-wt PMID:33662424; overexpression, classical genetics PMID:33662424
- YNCA0006C (tRNA-Ser): null, systematic mutation set, SCD (0.67% Bacto-yeast nitrogen base w/o amino acids 2% gluc PMID:24453985
- YNCB0006W (tRNA-Ser): null, systematic mutation set, SCD (0.67% Bacto-yeast nitrogen base w/o amino acids 2% gluc PMID:24453985
- YNCB0011C (tRNA-Val): null, systematic mutation set, YPD | SCD (0.67% Bacto-yeast nitrogen base w/o amino acids 2 PMID:24453985
- YNCD0006W (tRNA-Ser): null, systematic mutation set, SCD (0.67% Bacto-yeast nitrogen base w/o amino acids 2% gluc PMID:24453985
- YNCD0019C (tRNA-Ser): null, systematic mutation set, SCD (0.67% Bacto-yeast nitrogen base w/o amino acids 2% gluc PMID:24453985
- YNCE0012W (tRNA-Glu): null, systematic mutation set, SCD (0.67% Bacto-yeast nitrogen base w/o amino acids 2% gluc PMID:24453985
- YNCE0022C (tRNA-Lys): null, systematic mutation set, SCD (0.67% Bacto-yeast nitrogen base w/o amino acids 2% gluc PMID:24453985
- YNCG0009C (tRNA-Trp): null, systematic mutation set, SCD (0.67% Bacto-yeast nitrogen base w/o amino acids 2% gluc PMID:24453985
- YNCG0040C (tRNA-Leu): null, systematic mutation set, SCD (0.67% Bacto-yeast nitrogen base w/o amino acids 2% gluc PMID:24453985
- YNCJ0015W (tRNA-Val): null, systematic mutation set, YPD PMID:24453985
- YNCK0006C (tRNA-Arg): null, systematic mutation set, SCD (0.67% Bacto-yeast nitrogen base w/o amino acids 2% gluc PMID:24453985
- YNCK0011C (tRNA-Val): null, systematic mutation set, YPD PMID:24453985
- YNCL0009C (tRNA-Gln): null, systematic mutation set, SCD (0.67% Bacto-yeast nitrogen base w/o amino acids 2% gluc PMID:24453985
- YNCL0036C (tRNA-Val): null, systematic mutation set, YPD PMID:24453985
- YNCM0009C (tRNA-Ser): null, systematic mutation set, SCD (0.67% Bacto-yeast nitrogen base w/o amino acids 2% gluc PMID:24453985
- YNCM0022C (tRNA-Trp): null, systematic mutation set, SCD (0.67% Bacto-yeast nitrogen base w/o amino acids 2% gluc PMID:24453985
- YNCM0023C (tRNA-Val): null, systematic mutation set, YPD PMID:24453985
- YNCM0033C (tRNA-Arg): null, systematic mutation set, SCD (0.67% Bacto-yeast nitrogen base w/o amino acids 2% gluc PMID:24453985
- YNCO0004C (tRNA-Gly): null, systematic mutation set, SCD (0.67% Bacto-yeast nitrogen base w/o amino acids 2% gluc PMID:24453985
- YNCO0019W (tRNA-Asp): null, systematic mutation set, SCD (0.67% Bacto-yeast nitrogen base w/o amino acids 2% gluc PMID:24453985
- YNCP0009W (tRNA-Gly): null, systematic mutation set, SCD (0.67% Bacto-yeast nitrogen base w/o amino acids 2% gluc PMID:24453985
- YNCP0023W (tRNA-Gly): null, systematic mutation set, SCD (0.67% Bacto-yeast nitrogen base w/o amino acids 2% gluc PMID:24453985

Further genes annotated to more specific terms (83):
YNCK0004W, YNCM0010W, YNCG0003C, JJJ1, YNCE0008C, YNCK0003W, YNCN0007W, YNCK0017W, YNCL0039W, YNCG0046W, EMT1, SUF9, YNCN0011W, YNCK0007W, XKS1, RAS2, YNCB0012W, YNCB0001W, YNCC0005W, YNCG0041W, YNCP0017C, SUF20, YNCI0004W, YNCE0009C, YNCO0031W,
YNCB0013W, YNCH0003C, SUF10, YNCL0049C, YNCL0007W, YNCP0011C, YNCC0001C, YNCL0034W, SUF16, YNCC0008W, YNCK0014W, YNCL0001W, YNCD0026W, YNCK0021W, SUF11, YNCG0039W, SOE1, YNCK0008W, RKR1, YNCJ0002C, YNCH0009C, RQC2, YNCG0028W, YNCK0016W, YNCN0009W,
YNCI0011W, YNCN0017W, EMT4, YNCN0004W, YNCM0018C, EMT5, SUF1, YNCC0010C, YNCD0003W, YNCD0009W, YNCL0032C, SUP51, HSX1, YNCN0020C, SUF5, YNCP0019W, YNCL0047W, YNCL0044W, YNCD0016C, YNCF0008C, YNCG0005W, YNCP0010W, SUF4, YNCM0029C, SUP56,
SUF2, YNCH0005W, YNCG0031W, YNCM0027W, YNCP0004C, SUP54, YNCM0024W, YNCB0017C
